# NASP

Organism: Homo sapiens
Source: Harmonizome dataset Pathway Commons Protein-Protein Interactions
Set type: interacting protein
Association: protein-protein associations from low-throughput or high-throughput protein-protein interaction data
Measurement: association by data aggregation

nuclear autoantigenic sperm protein (histone-binding). This gene encodes a H1 histone binding protein that is involved in transporting histones into the nucleus of dividing cells. Multiple isoforms are encoded by transcript variants of this gene. The somatic form is expressed in all mitotic cells, is localized to the nucleus, and is coupled to the cell cycle. The testicular form is expressed in embryonic tissues, tumor cells, and the testis. In male germ cells, this protein is localized to the cytoplasm of primary spermatocytes, the nucleus of spermatids, and the periacrosomal region of mature spermatozoa. [provided by RefSeq, Jul 2008] (NCBI Entrez Gene Database, 4678)

Genes (337):
NUCLEOLIN TUBB RANBP2 IPO4 RPL31 H2BC21 PDIA3 DDA1 MRPS23 LUC7L2 TCEAL1 HNRNPU CCT5 KPNB1 FUS CLTC EEF2 TFG SERBP1 TMED1 SMURF2 EIF4A1 YWHAZ PPP3CA FTSJ1
S100A8 GSPT2 HSPA1B RPL10A LDHA PGAM1 SNRPD1 YBEY PABPC1 MCM4 CAND1 HNRNPA1 WDR5 NPM1 PRKD1 ALDOA RPL27 SRSF1 MAPK13 EEF1D BYSL USP9X EIF3F GAPDH RPL18
AGO3 UBA52 MAMDC2 IKBKE RPL14 ATG7 ASF1B RPS8 RPL32 CCT2 RUVBL2 RPS5 RACK1 SRSF2 H3-3A MARCKS MCM6 CMAS EFTUD2 SNX1 GCN1 EIF5B NONO HBA2 CCT4
H3C15 EIF3A POLDIP2 DAP3 SMC1A DDX5 DYNLL1 HADHB CCT8 EIF3M NOP56 EIF3I XRCC6 ARNT POLR2H PGGT1B MRPL12 EPRS1 HNRNPA2B1 RPS12 ARF3 SMAD6 RPL18A HADHA H3C2
TUBA1A RPS16 SNRPB GABARAPL2 TBCD EEF1A1 MRPS22 CSNK2B TFE3 DNAJA2 IGF2BP2 PHGDH DCAF1 CHAF1A CHAF1B POLR2B SUPT4H1 H3-4 MSH2 MYH10 ATP5F1A GANAB ITCH TMED2 TMED10
EWSR1 ALYREF SRSF3 CBR1 PCNA RPL27A XPO1 TSR1 EIF4EBP3 DHX57 VCP POLR2A SART3 CHCHD2 SUPT16H RPL23A DAXX TAF15 NQO2 DHX9 PDIA6 RANBP9 CACYBP SNRNP200 MRPS28
HNRNPAB MCM7 PRPF8 WWP2 MDH2 ULK2 FKBP14 RPS4X RPS27L DNAJC9 MRPL17 ASF1A PKM RPL8 RPL36 CHD6 RPS23 RPLP2 GEMIN5 TRIM11 C1QBP IQGAP1 RPL24 GTF2I RBBP4
EIF3CL CCT3 TUBB4B PGK1 MYL12A PPP1CA UBA1 GDI2 SNRPD3 RPL4 RPL11 KDM1A TMED7 SMC3 RPL28 NAP1L4 H1-4 RPS2 FASN RTRAF H1-3 RPS19 SFPQ HAT1 SHMT2
DDX3X USP7 LMNB1 RPL10 MCC AIRE DDX17 CKB GFM1 MCM5 ERH EEF1B2 DDX21 PFN1 TICAM2 RPS13 CSNK2A1 NAP1L1 USP11 AHCY LDHB RPS9 BAG3 USP34 HSPA8
DDX1 PAICS RPSA RTCB TMED9 RPL23 PRKACA FNTA EEF1A2 TSLIG3A POLR2C HNRNPK CDK2 STIP1 PPP1CC XRCC5 TERF2 TRAF6 H1-1 RPS14 RPS11 TRIM28 GPC4 SUMO2 NUP93
YBX1 MCM2 PRDX6 RPL7 RPS25 MSH6 EIF3E SNRNP70 FAM151B HNRNPM ARF6 H1-2 UBR7 PLS3 GTF3C3 CSNK2A2 RPS3 H4C6 YBX3 FAF1 CAPZA1 TNRC6B PNKP RPL29 UBB
PPA1 UBE2O SKIC8 TAGLN2 RAN TOP2A PTK2 AGO1 UBR4 HDAC6 UBC H2BC15 HSPA6 RPL30 RPLP0 HSPA5 H2AJ H2BC17 SLC25A4 CAPZB TMPO RPS15A UBR5 SKIC3 ANP32B
MYBBP1A EIF3H SET OBSL1 ATP6V1C1 RPS20 YWHAB RAD21 BCLAF1 RPL22 WWP1 SGK1 MRPS35 ANP32A XPOT PPP1CB H2AC6 BCAR3 RPL6 G3BP1 ZRANB2 CANX ILF3 MAT2B PARP1
ENO1 CCT6A IPO7 RBBP7 NUDC PRPF19 TERF2IP HLA-B RPS6 THRAP3 HSP90B1 PRKDC

Link: http://www.ncbi.nlm.nih.gov/gene/4678
